Organism: Homo sapiens
Source: Probes & Drugs

Targets (4):
- EGFR (epidermal growth factor receptor): inhibitor, antagonist; biochemical pActivity 8.52; drug target
- ERBB2 (erb-b2 receptor tyrosine kinase 2): inhibitor; biochemical pActivity 5.47
- HPGD (15-hydroxyprostaglandin dehydrogenase): biochemical pActivity 4.4
- HTT (huntingtin): biochemical pActivity 4.5

Compound: FALNIDAMOL
